Organism: Homo sapiens
Source: Harmonizome dataset Klijn et al., Nat. Biotechnol., 2015 Cell Line Gene Expression Profiles
Set type: cell line
Association: gene-cell line associations by differential expression of gene across cell lines
Measurement: gene expression by RNA-seq

High expression (1636):
LETM1, SPCS1, SLC25A53, CD320, TMEM109, XRCC2, ALG3, POLQ, AGK, PMS2P1, LNP1, PABIR1, CTAGE7P, PTP4A3, TLR9, NCOA2, LOC100288798, OXR1, ARSG, LOC645405, INSIG1, RASA4, RASA4B, IRAK4, LINC01004,
LINC00938, PIM2, NIPSNAP3B, LOC728743, AIG1, PIP5KL1, RCCD1, ZNF740, TMT1A, TMEM258, EPM2AIP1, LOC100289561, RBM12B-AS1, LOC653712, KIF21B, PBXIP1, HCG27, ANAPC5, MIR17HG, ARID2, ERICH1, BMP6, INHBE, MIR25, PUS7L,
MTLN, ALDH1L2, SLC25A20, HLA-J, DESI1, MT-TM, FAM47E-STBD1, SECISBP2, ALG10B, FAM89B, NEMP1, MIR3651, TAPBPL, INTS10, STBD1, POLR2J3, PLAGL2, CDKN2C, THAP2, AIFM1, SNORA84, AGBL3, TRAM1, PAN2, LOC100129216,
NEAT1, LOC286190, ABHD14A, MIRLET7D, TEX14, SIL1, MSL2, RHBDD1, DDIT4, ULK4, NSD2, BRAF, MIR611, POLR2J2, ST6GALNAC4, TP53INP1, ATF7IP, RASSF5, CSPP1, PPHLN1, LOC100505932, YAF2, ZBTB38, ZNF767P, DUSP28,
LINC00957, SPATA24, ZNF709, LOC286367, DNAJC1, ACBD7, ZNRF2P2, HLA-H, MEI1, SPCS3, LOC100129104, RNF187, B3GAT3, ITGB7, KCNN3, ANKRD19P, OTUD6B, RNF19A, XRN1, DBF4, CEP152, LIME1, SCARNA22, ZFC3H1, TXNDC5,
EAF2, RRM2, POP5, LOC283693, PIGF, RBM12B, PRDM1, GUSBP2, LOC400927, FMNL1, IFI27L1, SLC38A1, MIR4453HG, UBALD2, CDK6, ARHGEF9, ZNF706, CDK14, LOC81691, ADM2, FAM86B3P, CSAD, ERCC6L2-AS1, TMEM198B, HMGN3,
SPATS2, LRRCC1, CRNDE, GOLM2, GGH, SNX32, NUDT16, MBNL1, NDUFAF3, BORCS5, SYCE1L, HDHD2, HESX1, LINC00339, HMGN3-AS1, ERN1, ALG10, DEPTOR, SMIM19, SREBF2, UPK3BL1, MTDH, PLAG1, SCAPER, KMT2E-AS1,
CDKN1B, LOC100505951, LACTB2, TKFC, SRPRB, MDFIC, MYBPC2, IGFLR1, DDX12P, ARHGAP11B, ZNF519, ZKSCAN3, TMEM116, LOC374443, CHAC2, CASP3, LOC100505771, MIR3916, FABP6, E2F2, PDIK1L, ABHD3, SNORD87, RASA2, SNORD78,
EMC7, HMGN5, BUD23, SPDYE3, FAABTP, FMC1, SKA1, CHCHD7, SNORD22, MIR4722, RAD51-AS1, CNOT7, FGFR3, CCNT1, SND1, HSD17B6, CREB3L2, MIR4453, LOC554206, MIR93, PROB1, CPAP, SLC16A14, UBA5, NGLY1,
TPD52, LOC730101, SNHG21, SNORD76, COMMD3, KMT2E, SIGMAR1, LOC100506538, ZDHHC12, PMVK, LOC100133315, EFCAB5, LONP1, THUMPD3-AS1, UBE2E2, ERP29, DPY19L2P3, TTLL7, BARD1, CPSF4, FBXO48, ARPC5L, LPCAT4, PHKA1, MIR3934,
ISCU, DUSP22, ZAN, TMEM140, CUL1, NDUFAF4, SNORA61, DENND1B, LOC653739, ROCK1P1, SELENOT, SACM1L, LOC100630923, ACSM3, BLOC1S5-TXNDC5, YBEY, CLPTM1L, ZFAND1, ALG1L2, SLC23A1, STAT4, FANCD2OS, TSEN15, TRAF6, RFT1,
C4A, UBE2H, RORA, SNAI3-AS1, ANKDD1A, OXSM, MCM6, IFNAR2, SRPK2, BUB1, ERGIC1, C4B, KANSL2, EZH2, GLT8D1, GPATCH11, MYDGF, KIF21A, TM2D3, RAVER2, C4B_2, COX17, TZMP1, PTPN4, SNORD31,
ZNF37A, EBP, LIG3, LOC646762, CHAC1, FAHD2CP, MMAB, SCARNA27, SERINC4, ZNF441, SUV39H1, LOC100289580, RSPH4A, SH2D3C, PIF1, BMS1P4, LARP4, HROB, ZC3H6, LINC01023, RAB27A, CCDC163, IQCB1, PAXIP1-DT, SESN2,
CEP128, GPAT2, NMRK1, MECR, ZEB1-AS1, SHMT2, KIAA1328, LRIF1, MIR106B, DPH6, LOC100131564, GLCCI1, TRIM66, MAGED1, LINC-PINT, LOC642846, SELPLG, LOC100506551, MDC1, SNHG6, METTL2B, RIC1, OTUD5, KLHDC4, FAM53C,
TECR, NADK2, SAPCD1, TTLL13, FKBP11, MIR4712, HSPA13, BTG2, ACBD4, DERL1, ZCRB1, EME1, AAAS, TIGD4, HSD17B8, FNTA, PIGL, AUH, LOC100653247, SNORD26, PTK2B, MT-TQ, MRPS33, PHF7, AGA,
TMEM168, KRTCAP2, FAHD2A, GOLGA2P5, CNPY2, CEP83, PLCL2, PDE3B, GABPB1-AS1, PET100, PATL2, TENT5C, PABPC1, H1-10-AS1, VCPIP1, ZSCAN16-AS1, TMC6, SLC6A9, LOC100288637, S100PBP, EOLA2-DT, OLMALINC, EHBP1L1, TSC22D3, LDLRAP1,
ASNS, QPCTL, CLEC4A, SELENOK, PIGN, E2F8, MIR600HG, SNORD27, BMI1, STAU2, SCARNA15, SLC39A3, COL4A3, DMTF1, KNTC1, TMEM143, FNDC8, INSR, PYCR2, RSKR, ZBTB39, PFKFB1, ENOSF1, ACSBG2, TMEM68,
TMEM38A, COMMD3-BMI1, ZCCHC8, SLC38A5, HELB, CCDC39, GNG7, LOC100335030, FAM86HP, BAZ2A, LOC646719, PTGDR2, SMG7-AS1, LOC100287497, LOC100507002, LOC100506458, KBTBD8, BTN2A2, IL6R, LINC03124, MCMDC2, ANKRD16, PIGM, CPEB4, PRKRIP1,
AGAP6, BHLHE41, HLA-G, LOC100506302, TMPRSS9, CTSO, TIMM23B, LOC646214, MT-TI, SNORD58A, BCKDHA, GHITM, ZNF674-AS1, HMCES, LOC100506753, SNORD18C, LINC01003, FAM114A2, TYMSOS, CD58, MIB1, SNURF, PCM1, MIR639, MANEA,
NEMP2, TMEM254-AS1, POLR3B, LRRC37A4P, MFAP3L, TYW1, MT-TS2, SNRPN, TTC41P, RPN1, ZNF436-AS1, ZNF674, GNRHR, ZNF530, PHIP, PDP2, MTND2P28, PHGDH, LMAN1, ACP4, ZNF212, GPR19, BTAF1, ZNF678, KLLN,
WASH3P, OGA, EML2-AS1, BCYRN1, TXNDC11, CENPU, GTPBP2, MPHOSPH9, RAD51, SAP30, HIVEP2, CARF, KCNQ1OT1, DNAH1, RBM15, SGO1, SIDT1, DNASE2, ARRDC1-AS1, LOC644656, GSDMB, CREG1, MT-TL2, TOR3A, POT1,
SUZ12P1, SLC10A7, MALINC1, VPS13B, MARS1, LOC100293704, SNORD25, TAS2R19, TAP2, TRIM4, ETFRF1, LINC01560, CAMKK2, P2RX4, FANCD2, CEP83-DT, CDYL, CHSY1, OTUD6B-AS1, SLC25A40, PIEZO1, PHYKPL, PTTG1, ASF1B, ZNF862,
THAP1, PWWP2A, FHIT, MTHFD2, SNHG19, SMG1P7, PABPC3, PLCXD1, VWA7, VAMP1, OXCT1, SNORD59B, TMC8, MSH5-SAPCD1, MBNL1-AS1, SLC3A2, USP30-AS1, C1RL-AS1, ZNF22, SLC25A45, LOC100505620, PIGB, RBM33, SNORD59A, NFIL3,
CARNMT1, NDUFA7, LINC00539, SEC11C, ADA, EML6, ZNF391, CCDC86, MCEE, HMGB2, DCAF1, SNORD44, NOL8, BST2, BMP8B, FICD, ATF1, AANAT, LOC100130691, RNF122, TMEM209, RUMY4, MT-TH, KIAA0040, SCAF11,
CDNF, ST7-AS2, HOOK3, C4orf46, SMAD7, DIPK2A, LINC01000, LOC100507283, CEP63, FHAD1, SH2B2, LOC256880, PMS2P5, MSH5, SNORD30, POLR1HASP, SYVN1, IQCH-AS1, REEP1, RTCA-AS1, SNORA50C, MTHFD2L, ANKRD11, TUT1, BCDIN3D-AS1,
C8orf44, CBLL1, TYMS, TMEM268, FBXL19-AS1, FLRT1, FBH1, DPY19L1P1, SYNGR2, ARIH2OS, G6PC3, C21orf91-OT1, ZUP1, GEMIN2P2, MAN1C1, SPATC1L, SRP14-DT, SUB1, SLC25A42, NUP210, SPICE1, MIR3153, PGBD4, PTDSS1, CCDC71L,
CDK18, ZNRD2-DT, B2M, NBR2, PIP4P2, RNF170, CLIC2, SIAH2, OGT, SLC35B4, SNORD19, CHST12, ARHGAP30, LOC389247, POLR2J, ERCC4, ING3, SCAMP3, ECI1, SEL1L, AGAP5, TUBE1, FAM86FP, EPRS1, SNORD28,
CASP10, CCPG1, DNAAF4-CCPG1, SNORA62, GTPBP6, KLRA1P, ST7-AS1, IER3IP1, STIM1, LETMD1, DOP1A, SNORD45B, ARR3, PLEKHA8P1, MINAR1, CYBC1, NUDT8, TPI1P2, CYP3A7, B4GALT3, OSGEPL1, SPCS2, FAM133B, LOC100293044, PPM1M,
MARS2, ATXN7, EXOSC1, LMBRD2, MGC72080, TNPO3, SNORD29, MAP1LC3B2, PDK1, TAF4B, RASA4CP, EIF2AK3, DPY19L2P2, ZRANB2, PEX1, NUDT7, ORAI3, CCNL1, ZNF791, HMMR, ATAD5, CLK3, NKIRAS1, SPATA32, ATG4A,
SAMD9L, LIMD1-AS1, MND1, CCDC66, PTGR3, SEC24A, EXOC8, DRC2, ZKSCAN8, GPT2, LPIN1, LINC01126, DOCK3, ZKSCAN8P1, TRIM69, MIR548AA1, ATP8B5P, PLEKHH3, MTHFSD, FLJ38717, EIF2B1, INPP4A, COXFA4L2, ALDH5A1, ZNF830,
PAQR6, DNAH6, ACAD10, RAB37, SLC10A5, LIMD1, MIR548D1, BCDIN3D, ATP8B2, LUC7L2, LOC100287015, PRIM1, JAK3, FBXW8, SNORA56, ZC3H12B, STARD9, ZDHHC2, PPCDC, RNF125, MEF2D, CLUL1, AMPD1, STAG3L2, TRIM59,
DNHD1, SNORA24, LINC01134, POLR3E, HDAC9, AQP3, NOM1, MIR4461, C1orf21, LOC100129148, SLC38A2, RNPC3, TAS2R68P, SAXO4, XPOT, SNORA55, STK38L, FDFT1, NEU3, RBP5, LOC285819, PPIB, CYP2R1, NDUFB11, NRIP2,
TRRAP, OGFOD2, UBE2V2, MAPKAPK5-AS1, C6orf52, MIR600, TOPBP1, SPTB, TMEM101, P4HTM, SLC7A5, THAP5, BCKDHB, SCAMP5, GEN1, AKAP9, MANF, PDCD5, TOR2A, RAD21-AS1, ZGRF1, LOC100129781, MON1B, TIMM44, BRCA1,
VPS13A-AS1, TXNDC12, TRDMT1, GLIPR1L1, MED26, RFX7, MT-ND4L, LOC100506459, NPIPB4, SEC31B, ITGB3BP, TOMM70, IKZF5, GMDS-DT, MIR1279, SNORA6, LOC339666, SNORA72, VPS13A, ZC2HC1A, CCDC77, SMIM13, NSUN5P1, CRADD, COQ5,
SLC37A1, EEF2KMT, RPS10P7, SMAD1, WDR4, MIR635, SLC37A4, VPS37A, LSM8, AOC3, MYLK-AS1, RNY5, IMPA1, CLHC1, SMG1P5, AMY2B, ARID3C, CTH, CCDC159, SNORD54, ZNF37BP, FANCF, MMP19, EEF1AKMT3, SEMA4D,
PEBP1, OAS2, REPIN1, NPRL2, KMT2C, STAG1, OAZ1, ZBTB3, ARHGAP9, ASIC3, APOBEC2, ANKRD36B, ZRANB2-AS1, TMOD4, TRIM38, ANKMY1, SCLT1, AVEN, LOC100270804, ATOSA, AMDHD1, DUT, BTN3A2, TTC14, SNX22,
HCFC2, PAOX, ATF3, CHIC1, ARHGAP19-SLIT1, HYCC1, EPCIP-AS1, EIF4B, KRAS, LOC100506127, DDX59, NDUFS7, LOC100507346, LINC01089, CFAP70, AFF1, FBXO3, LOC100506804, LINC01347, IL15RA, NSUN5P2, DSCC1, LOC100630918, CASD1, SNX16,
UBE2E1, SERP1, FABP5, GMFG, ATP11B, KIF2A, ZFP69B, FAM117A, HAX1, METTL23, MYO1F, GPR179, SLC39A8, KYAT1, SLC35B1, LOC100272217, SCART1, DDX11, CCDC134, SLC7A5P2, RASSF4, TBX6, KAT6A, FANCC, IFI30,
TMEM186, APOLD1, DNAJB9, ATP6V1E2, INTS6-AS1, ANKRD12, PDIA5, INTS13, ELOVL6, BTN3A1, LOC730183, AGPAT5, HINT2, NARS1, ADAT2, ETFDH, RLIG1, POLR2K, BMAL1, OSCAR, FAR1, USP14, LRRC69, BUB1B, UQCRB,
LOC100129924, CENPP, ZNF407-AS1, LINC00467, PMAIP1, IRF5, FGFR1OP2, SLC4A1, FOXO3, TTLL3, TTC13, SOS1-IT1, FUNDC2, PLXNC1, PMPCB, GNL3, TMUB1, TECTA, CS, FAM186B, MRPL48, TMEM267, ARHGAP45, YIF1A, UBE2J1,
GABPB1-IT1, MIR4517, TMED3, MIR616, LINC00933, C2orf92, BET1, SEC63, PSMC3IP, SPCS2P4, ANP32A-IT1, PREPL, SH3BGR, MBD1, MYH11, LONRF1, TET1, IRF2, GAB1, LOC100129215, NRSN2-AS1, STAT2, SLC25A36, RHEBL1, MLYCD,
RUMY1, FAM216A, STX18-AS1, WIPI1, ORMDL3, ZNF22-AS1, LINC01144, SNORD81, MAGI1, SUZ12, TTC28-AS1, TMEM65, GATM, NOMO1, SNORD79, FP6628, RTBDN, NSMCE4A, MCPH1, SLC16A1-AS1, CBX4, DICER1-AS1, LOC100288846, KRIT1, TICRR,
DERL3, PPP1R35, LRRC39, SLC25A12, MYBL1, SYNE3, GPLD1, ATP2A1, SNORD4A, COG5, RMDN1, SCARNA16, POLI, LOC286437, RPL36A, TMEM208, LOC100130705, MIR4258, TMCC1-DT, BMP8A, MIR4687, RPN2, RSL24D1, GOLGA6L5P, TRMT13,
TIFA, DBI, SNORD37, SLC4A9, EMP3, EPM2A, RBBP6, PITPNC1, PRDX4, RHBDF2, UQCC6, IGIP, C15orf61, RAB30, ZNF121, HERPUD1, ASPM, OMA1, CATSPER2, TUT7, HMGA1P4, ATR, SNORA9, PYROXD1, HMGN4,
FAM86C2P, MED13L, NKTR, MEX3C, HLA-A, DHCR7, ZNF407, SDHAF3, SNORD2, DEF6, C9orf40, RBBP8, SLC29A1, TTBK2, TMEM97, CCNB3, DENND2C, LOC100289230, RRP12, LOC100507462, SLC27A5, WDR7, PTCD2, MYLK, GUCA1B,
SLC15A2, ERVK13-1, NPIPB3, TXNDC15, ZNG1A, SNORD63, THNSL1, RTTN, CBS, DNAJC27-AS1, BICRAL, GPBP1, LONRF3, MIR186, RAB30-DT, LOC100049716, UBN2, ST7-OT3, FNBP4, GPD1, TMC3, DPP8, MUS81, TMEM205, HSD17B12,
CTDSP2, SSBP2, EMC2, RBM45, ARIH2, IKBKB, LOC100291105, THAP9, SMG1P3, SETD6, SNORD19B, RPS6KB1, LOC100289092, LOC100506469, SDHA, CMSS1, PARPBP, MAD2L1, GCSAM, SGCE, BCLAF3, C18orf54, SNHG4, STRBP, DUSP16,
ATXN2L, CLPP, CREBZF, LAMTOR4, OCLM, HNRNPU, LOC100506379, MIR5047, PABPC4, SLC4A5, ALPK1, LOC100506114, LOC100506548, DNAAF1, DDIAS, SLC1A4, SP140, TREX2, MST1P2, MINPP1, MT-TT, CBX5, MIA2, NIPAL2, SREBF1,
MYH7B, DEPDC4, TLE3, SNORD65, TIMM8A, ZNF221, MT-TD, PPP1R3E, USP13, COX6C, ZBTB33, MIR1248, HDAC5, ETNK1, CLEC2D, LOC100506473, PEX12, MROH8, DET1, MAGOHB, POPDC2, SNORA81, PPM1K, PTGER4, UBE3D,
MIR7-1, SSR3, LINC00652, BTN2A3P, AVL9, THOC1, LOC283788, EZH1, CNOT4, MAN2A1, SEPTIN7P2, GGACT, MEIG1, SNORD60, CBR4, GAPDHS, ARHGAP19, FLJ37035, CCDC7, CCDC88A, OARD1, PLEKHO2, WBP11, COL4A4, OXNAD1,
MT-TG, C21orf91, TADA2A, GOLT1B, CCDC18, LOC100506674, PCGF5, EBLN2, ARID5A, MARCHF1, GXYLT1, ACYP2, FBXW7, EMC4, GNAS, SMC4, OS9, LOC100507258, EDEM1, MIR1254-1, GCNA, DPM2, DNASE1L2, LUC7L3, SNORA4,
ZFAND6, SNORD45A, TCF4, CHID1, TLDC2, SLC13A4, CNBD2, NDUFA1, SPC24, BLOC1S6, ZNF700, LOC100507250, PILRA, RYR1, CCR10, SLC9B2, POU2F2, KLRG1, PDE4A, SNRPA1, MTERF1, EOLA1-DT, LYSMD4, GSTK1, ZXDA,
LOC100506235, PSPH, DYNLT2, ATP6V1C2, LENG9, NNT-AS1, HSP90B1, LOC100507670, PPP1R15B, FAM174C, GBE1, PANK3, NDUFA5, EEF1AKMT2, SNORD94, RB1CC1, SAMD9, GARS1, RBIS, CEBPG, ASMTL-AS1, PTEN, MED8, IL15, NEK1,
ZNF425, ANKZF1, LOC100506844, GPR155, DDX55, ZBED3-AS1, COMTD1, SIRT4, AP3M2, MMUT, TNFAIP8, DTWD1, SRSF2, ADPGK, SNORA16A, GTSE1-DT, OIP5, JADE1, LINC00662, COX14, THAP9-AS1, ST7, ALG8, SLU7, SS18,
ZNF33A, AURKAP1, TBL1X, PIERCE2, FBXO25, MACIR, ETFBKMT, CCDC14, CPEB3, ZNF182, HEATR5B, MT-TL1, TEC, ZKSCAN5, PCK2, IARS1, AFMID, R3HDM1, LOC441124, PMS2P3, KLF13, CNOT6L, WAS, PTCH1, MAN1A1,
TCEA1, SS18L2, LRRC8D, COL11A2, PHKG1, SCARNA10, SUMF2, PPTC7, ATF6B, EYS, CUTC, SSR1, SLC3A1, MYO15A, CLDN15, POC1A, DPM3, CDH26, IZUMO4, TMED1, PLA2G6, NDRG4, ERI2, DNAJB13, CDT1,
SNORD47, NDUFAF6, PDE4D, SNHG8, CENPH, TTF2, ADPGK-AS1, NUFIP2, CTBS, ZNF276, STARD4-AS1, NSMCE3, RPL32P3, UFL1, XPO5, SEPTIN6, LOC100289098, XBP1, ENOX2, ZBTB10, PRR29, LIN52, GFI1, PRDX5, FLVCR1-DT,
PHF6, EOLA1, PRSS53, PDIA6, ATP5F1A, OTUD1, BACH2, GOT1, UBL7-DT, GOPC, KCNK7, TP53TG1, ATP11C, TRIM47, SLC12A2-DT, KICS2, TOB1-AS1, SLC9B1, MT-TS1, GTPBP10, TGS1, CYP4V2, GYG1, SOAT2, TIGD2,
ZNF280D, NOMO2, HLA-DOB, ICE2, MIR3198-2, KNL1, BRD10, ATP13A1, TMEM41A, ZNF518A, SARNP, TAPBP, OSTC, CDR2, SYCE2, ZNF41, CDK4, CCDC162P, SH3GLB2, ARAP1, COX20, CASP8, LOC100506282, CRY2, CCT6B,
WDR76, TBC1D31, TPK1, HES6, SWT1, RNMT, PINX1, APIP, NUP42, PEMT, TMEM8B, HEXA-AS1, SLC7A5P1, NSRP1, SIAE, LSS, RBFA, RUSC1-AS1, SSR4, RNF113A, FBXL4, FKBP5, TEX264, SERPINI1, SNORD99,
UBE3A, DNMT3B, NOMO3, CDK17, LMO4, ADAM22, SNTB1, PMS1, AP3M1, C2CD2L, ZNF84, ZBED8, NAA80, MPPE1, VPS13C, ERLEC1, ZBTB37, THEMIS2, RANBP6, CASP2, STT3B, TRIQK, PCYOX1L, PTPRCAP, FAM219B,
SLC1A5, ANKRD36C, MAPDA, CUEDC2, CARMIL2, WIPF1, PSMG4, C2orf76, NCAPG2, RAD51D, SNORA31, DNM1P35, ITGAL, C11orf65, MAP2K7, MBD2, NLRC5, IDI2-AS1, LRTM3, TRIM72, TIPARP-AS1, LAGE3P1, CEP57L1, RFX5, TRIM11,
APRT, MAP4K1, DNAJC19, METTL25B, PTPN7, SNORA63, GHDC, CD99L2, TRPM7, CYP27B1, GOLIM4, HEMK2, GCDH, ZNF277, SLC25A32, RADX, PMS2P2, SCOC-AS1, DDIT3, LOC100507460, NAA25, POLH, BLMH, TRAK1, SNHG12,
ZNF85, SCD, CORO7, RMND5A, ATAD1, CEP192, MTRR, SNORA71B, GP1BA, AKAP3, TTC17, DPY19L1, BCL2L11, ASS1, CCER2, UBE2Q2P1, EIF3CL, FCHO1, LOC643770, MT-TR, SAMD13, RUMY2, COX6A1, MLLT3, PTAR1,
SLCO3A1, KLHL3, MAT2A, SDHAP1, ZNF397, GUSB, RFC4, INE1, CWC27, EDEM3, SLC44A1, ZBED5, LOC100506325, TAF5, SLC33A1, RASGRP3, TES, PTCD1, GNAT2, CORO7-PAM16, MRPS25, SNORD1A, CADPS2, TMEM179B, LOC389765,
NSUN6, CYB5R4, AGAP2, DLEU2L, POC1B, KLHL31, AMIGO3, CLASP2, SNRK, ARHGAP4, CCDC167

Gene list: KMS-34
cell line derived from haematopoietic_and_lymphoid_tissue (Cancer Cell Line Encyclopedia)
